Disease: Bifid Nose
Species: Rattus norvegicus
Database: Rat Genome Database disease ontology annotations
Identifier: DOID:9003807
Synonyms: Bifid Nose, Autosomal Dominant; Bifid Nose, Autosomal Recessive; median cleft of nose; Median fissure of nose
Parent terms: is a nose disease
Evidence codes: ISO sequence orthology

Genes annotated directly (2):
- Frem1 (Fras1 related extracellular matrix 1): ISO from CTD PMID:23221805
- Gli2 (GLI family zinc finger 2): ISO from ClinVar PMID:25741868
